Organism: Mus musculus
Source: miEAA, GO Annotations indirect mature

microRNAs (9):
mmu-miR-1903, mmu-miR-1953, mmu-miR-1958, mmu-miR-207, mmu-miR-3076-5p, mmu-miR-3102-3p, mmu-miR-471-3p, mmu-miR-542-3p, mmu-miR-712-5p

microRNA set: secretory IgA immunoglobulin complex (GO:0071751)
